Organism: Mus musculus
Source: singleCellBase
Tissue: Heart

Markers, PMID 31201182 (1):
Foxf1

Cell type: Cp2, Heart
Papers: A cellular atlas of Pitx2- dependent cardiac development
